methionyl-tRNA aminoacylation
Macaca mulatta, Gene Ontology annotations

The process of coupling methionine to methionyl-tRNA, catalyzed by methionyl-tRNA synthetase. The methionyl-tRNA synthetase is a class-I synthetase. The activated amino acid is transferred to the 2'-OH group of a methionine-accetping tRNA. The 2'-O-aminoacyl-tRNA will ultimately migrate to the 3' position via transesterification.

Identifier: GO:0006431
Parent terms: is a tRNA aminoacylation for protein translation
Aspect: biological process
Evidence codes: IEA electronic annotation

Genes annotated directly (2):
- MARS2 (methionyl-tRNA synthetase 2, mitochondrial): involved in, IEA
- MARS1 (methionyl-tRNA synthetase 1): involved in, IEA
